# 2-methoxy-6-polyprenolphenol 4-hydroxylase activity

Organism: Homo sapiens
Source: Gene Ontology annotations
Aspect: molecular function
Evidence codes: IDA direct assay; IEA electronic annotation

Catalysis of the reaction: 2-methoxy-6-(all-trans-polyprenyl)phenol + 2 reduced [2Fe-2S]-[ferredoxin] + O2 + 2 H+ = 2-methoxy-6-(all-trans-polyprenyl)benzene-1,4-diol + 2 oxidized [2Fe-2S]-[ferredoxin] + H2O.

Genes annotated directly (1):
- COQ6 (coenzyme Q6, monooxygenase): enables, IDA (part of ubiquinone biosynthetic process) PMID:38425362; IEA

Identifier: GO:0120538
Parent terms: is a oxidoreductase activity, acting on paired donors, with incorporation or reduction of molecular oxygen, reduced iron-sulfur protein as one donor, and incorporation of one atom of oxygen
